Relations of Homo sapiens ASNS in curated interaction databases, through Pathway Commons

ASNS interacts with AACS (BioGRID) [PMID 35831314]; AARS1 (BioGRID) [PMID 22939629, 26344197]; ABCE1 (BioGRID) [PMID 25659154]; AHNAK (BioGRID) [PMID 26344197]; AHSA1 (BioGRID) [PMID 26344197]; ALDH7A1 (BioGRID) [PMID 22863883]; ALK (IntAct/BioGRID) [PMID 35384245]; AR (BioGRID) [PMID 32814769]; ASS1 (BioGRID) [PMID 26344197]; ATF2 (BIND) [PMID 15546613]; ATG101 (IntAct/BioGRID) [PMID 20562859]; ATG16L1 (BioGRID) [PMID 37689310]; ATXN1 (IntAct/BioGRID) [PMID 23275563]; BAP1 (BioGRID) [PMID 35446349]; BCL2L14 (IntAct/BioGRID) [PMID 30833792]; BIRC3 (BioGRID) [PMID 30948266]; BRD4 (BioGRID) [PMID 30554943, 32416067]; C9orf78 (BioGRID) [PMID 35241646]; CAPN2 (BioGRID) [PMID 22863883]; CAPNS1 (BioGRID) [PMID 22863883]; CBS (BioGRID) [PMID 26344197]; CCDC6 (BioGRID) [PMID 35384245]; CCNF (BioGRID) [PMID 36114006]; CD2AP (BioGRID) [PMID 26344197]; CD74 (IntAct/BioGRID) [PMID 30833792].
ASNS interacts with CDK2 (BioGRID) [PMID 21319273]; CDK9 (BioGRID) [PMID 27684187]; CFTR (IntAct) [PMID 36012204]; CLUAP1 (BioGRID) [PMID 29615496]; COASY (BioGRID) [PMID 26344197]; COPS5 (IntAct/BioGRID) [PMID 21145461]; CSTF1 (BioGRID) [PMID 26344197]; CUL3 (BioGRID) [PMID 35563538]; DCPS (BioGRID) [PMID 22863883, 26344197]; DCUN1D1 (IntAct/BioGRID) [PMID 21145461]; DDA1 (IntAct/BioGRID) [PMID 20562859]; DDRGK1 (BioGRID) [PMID 32807901]; DNAJA2 (BioGRID) [PMID 33957083]; DNAJC1 (BioGRID) [PMID 33957083]; DNAJC7 (BioGRID) [PMID 33957083]; DUSP22 (BioGRID) [PMID 28675297]; DUSP28 (BioGRID) [PMID 28675297]; E2F1 (BIND) [PMID 11799067]; E2F4 (BIND) [PMID 11799067, 15525513, 15782160]; EGFR (BioGRID) [PMID 24797263]; EP300 (BioGRID) [PMID 33742100]; EPHA5 (IntAct/BioGRID) [PMID 35384245]; EPRS1 (BioGRID) [PMID 22939629, 26344197]; FAIM (BioGRID) [PMID 35831314]; FAM78A (BioGRID) [PMID 26186194].
ASNS interacts with FASN (BioGRID) [PMID 26344197]; FBXO32 (BioGRID) [PMID 33462405]; FGFR4 (IntAct/BioGRID) [PMID 35384245]; FLI1 (BIND) [PMID 15735734]; FLT4 (IntAct/BioGRID) [PMID 35384245]; GALE (BioGRID) [PMID 26344197]; GARS1 (BioGRID) [PMID 22939629, 26344197]; GCM1 (BIND) [PMID 15864327]; GDA (BioGRID) [PMID 26344197]; GFPT1 (BioGRID) [PMID 26344197]; GLRX (BioGRID) [PMID 26344197]; GSS (BioGRID) [PMID 22863883]; HDAC2 (BioGRID) [PMID 30737378]; HEXIM1 (BioGRID) [PMID 29845934]; HSPA1A (BioGRID) [PMID 32687490]; HSPA1B (BioGRID) [PMID 32687490]; HSPA1L (BioGRID) [PMID 33957083]; HSPA7 (BioGRID) [PMID 32687490]; HSPA8 (IntAct/BioGRID) [PMID 27684187, 29568061, 32687490]; HSPBP1 (BioGRID) [PMID 26344197]; IARS1 (BioGRID) [PMID 22939629, 26344197]; IKBKE (IntAct) [PMID 17353931]; IRF2 (IntAct/BioGRID) [PMID 30833792]; ISOC1 (BioGRID) [PMID 22863883]; ITGA4 (BioGRID) [PMID 22623428].
ASNS interacts with JUN (BIND/IntAct) [PMID 15546613, 25609649]; KEAP1 (IntAct) [PMID 34591642]; KIF23 (BioGRID) [PMID 31586073]; KMT2A (BIND) [PMID 15960974]; KYNU (BioGRID) [PMID 22939629]; LARS1 (BioGRID) [PMID 26344197]; LGALS9 (BioGRID) [PMID 31995728]; LMBR1L (BioGRID) [PMID 31073040]; LRRK2 (IntAct) [PMID 31046837]; LYPLA1 (BioGRID) [PMID 26344197]; MAPK3 (BioGRID) [PMID 26344197]; MAT2A (BioGRID) [PMID 26344197]; MSN (BioGRID) [PMID 22863883]; MSX2 (BioGRID) [PMID 35356984]; MYC (BioGRID) [PMID 29467282]; MYO1E (BioGRID) [PMID 22863883]; NBDY (IntAct) [PMID 27918561]; NDN (IntAct/BioGRID) [PMID 32529326]; NEK7 (IntAct/BioGRID) [PMID 32707033]; NELFCD (BioGRID) [PMID 33961781]; NMD3 (BioGRID) [PMID 26344197]; NPLOC4 (BioGRID) [PMID 26344197]; NTRK1 (BioGRID) [PMID 25921289]; NTRK3 (IntAct/BioGRID) [PMID 35384245]; NUP50 (BioGRID) [PMID 26344197].
ASNS interacts with OGFOD1 (BioGRID) [PMID 22863883]; OLA1 (BioGRID) [PMID 22863883]; OTUB1 (IntAct/BioGRID) [PMID 26752685]; OTULIN (BioGRID) [PMID 36398858]; PAFAH1B1 (BioGRID) [PMID 22863883, 26344197]; PAICS (BioGRID) [PMID 26344197]; PAPSS1 (BioGRID) [PMID 22863883]; PCM1 (BioGRID) [PMID 35384245]; PDIA4 (BioGRID) [PMID 22863883]; PEBP1 (BioGRID) [PMID 26344197]; PHGDH (BioGRID) [PMID 26344197]; PICK1 (BioGRID) [PMID 33961781]; PINK1 (BioGRID) [PMID 31300519]; PLEKHA4 (BioGRID) [PMID 31091453]; PLPBP (BioGRID) [PMID 22863883]; POLR2A (BIND) [PMID 15899964]; POLR2C (BioGRID) [PMID 34079125]; PPP1CA (BioGRID) [PMID 22863883]; PRKAG2 (BioGRID) [PMID 20562859]; PRKN (BioGRID) [PMID 35256949, 35509820]; PRMT1 (BioGRID) [PMID 34728620]; PRPH (BioGRID) [PMID 34079125]; PTMA (BioGRID) [PMID 22863883]; PXN (BioGRID) [PMID 26344197]; QARS1 (BioGRID) [PMID 26344197].
ASNS interacts with RABGGTA (BioGRID) [PMID 33961781]; RAD18 (BioGRID) [PMID 27377895]; RAP1GDS1 (BioGRID) [PMID 22863883]; RBL2 (BIND) [PMID 15525513]; RBM39 (BioGRID) [PMID 28302793]; RECQL4 (BioGRID) [PMID 29229926]; RET (IntAct/BioGRID) [PMID 35384245]; RHOB (BioGRID) [PMID 31871319]; RNF11 (BioGRID) [PMID 33961781]; RNF123 (BioGRID) [PMID 29676528]; RPL7A (IntAct/BioGRID) [PMID 30021884]; RRM2 (BioGRID) [PMID 26344197]; RRP1B (IntAct) [PMID 20926688]; SAR1B (BioGRID) [PMID 35271311]; SCPEP1 (BioGRID) [PMID 22863883]; SDHA (IntAct/BioGRID) [PMID 29128334]; SH2D4A (BioGRID) [PMID 22863883]; SH3GL3 (IntAct/BioGRID) [PMID 31980649]; SHOC2 (IntAct/BioGRID) [PMID 31980649]; SIM2 (BIND) [PMID 11782478]; SIRT7 (BioGRID) [PMID 22586326]; SLC16A11 (IntAct) [PMID 28666119]; SNAP91 (BioGRID) [PMID 33961781]; SNCA (BioGRID) [PMID 36634849]; SOD1 (BioGRID) [PMID 26344197].
ASNS interacts with SPRTN (BioGRID) [PMID 33567341]; SQSTM1 (BioGRID) [PMID 34079125]; STAU1 (BioGRID) [PMID 30948266]; STIP1 (BioGRID) [PMID 33239621]; STK24 (BioGRID) [PMID 22863883]; STK26 (BioGRID) [PMID 22863883]; STRN4 (IntAct/BioGRID/HPRD) [PMID 16169070]; SUMO2 (BioGRID) [PMID 32786267]; SUZ12 (BIND) [PMID 15225548]; TAF1 (BIND) [PMID 15899964]; TBCB (BioGRID) [PMID 22863883]; TES (BioGRID) [PMID 28378594]; TRAP1 (BioGRID) [PMID 26344197]; TRIM14 (BioGRID) [PMID 29053956]; TRIM25 (BioGRID) [PMID 29117863]; TRIM28 (BioGRID) [PMID 29955894]; TRIM67 (BioGRID) [PMID 36215168]; TRIM69 (IntAct/BioGRID) [PMID 25416956, 31515488, 32296183]; TRIP4 (BioGRID) [PMID 27684187]; TTC27 (BioGRID) [PMID 26344197]; TWF2 (BioGRID) [PMID 22863883]; UBA1 (BioGRID) [PMID 26344197]; UBQLN1 (BioGRID) [PMID 26344197]; UBQLN4 (BioGRID) [PMID 26344197]; UFD1 (BioGRID) [PMID 26344197].
ASNS interacts with UFL1 (BioGRID) [PMID 32807901]; USP11 (BioGRID) [PMID 33567341]; VCAM1 (IntAct/BioGRID) [PMID 19738201, 22623428]; VCL (BioGRID) [PMID 22863883]; WDR27 (IntAct/BioGRID) [PMID 25416956]; WWOX (BioGRID) [PMID 30619736]; XPNPEP1 (BioGRID) [PMID 26344197]; YWHAE (BioGRID) [PMID 22863883]; ZDHHC5 (IntAct) [PMID 31402609]; ZFP36 (BioGRID) [PMID 29395067]; ZRANB1 (BioGRID) [PMID 35944360].